C2CD4B
Homo sapiens, miEAA, miRTarBase mature

microRNAs (9):
hsa-miR-5189-3p hsa-miR-6814-5p hsa-miR-5588-3p hsa-miR-150-5p hsa-miR-4713-5p hsa-miR-6845-3p hsa-miR-2116-3p hsa-miR-660-5p hsa-miR-532-3p
